REM sleep behavior disorder
Mus musculus, Alliance of Genome Resources disease annotations

A sleep disorder that involves abnormal behavior including the acting out of violent or dramatic dreams during the sleep phase with rapid eye movement.

Identifier: DOID:9091
Synonyms: rapid eye movement sleep behavior disorder; Rapid eye movement sleep behaviour disorder; REM Behavior Disorder; REM behavior disorders; REM sleep behaviour disorder
Parent terms: is a REM Sleep Parasomnias
Evidence codes: IEA electronic annotation

Associated genes (2):
- Glra1 (glycine receptor, alpha 1 subunit): implicated via orthology, IEA based on GLRA1 (Hsa)
- Snca (synuclein, alpha): implicated via orthology, IEA based on SNCA (Hsa)
